Organism: Homo sapiens
Source: Human Phenotype Ontology gene annotations

Genes with this phenotype in their diseases (1):
- BHLHA9 (basic helix-loop-helix family member a9): mesoaxial synostotic syndactyly with phalangeal reduction (OMIM:609432)

Phenotype: Hallux symphalangism
Identifier: HP:0010091
Synonyms: Bony fusion of the two phalanges of the hallux (big toe); Fused innermost bone of big toe; Hallux interphalangeal synostosis
Parent terms: is a Toe symphalangism
